Axoneme
Homo sapiens, Harmonizome dataset COMPARTMENTS Text-mining Protein Localization Evidence Scores 2025

The bundle of microtubules and associated proteins that forms the core of cilia (also called flagella) in eukaryotic cells and is responsible for their movements. (Gene Ontology, GO_0005930)

Link: http://amigo.geneontology.org/amigo/term/GO:0005930
Set type: cellular component
Association: protein-cellular component associations from automated text-mining of biomedical literature
Measurement: association by text-mining

Genes (1000):
IFT88, ARL13B, DNAH5, DNAH11, SERPINE2, DNAI1, CCDC39, CCDC40, SPAG6, KIF3A, RSPH4A, RSPH9, DNAI2, DNAH1, CEP290, IFT20, CEP164, DNAH9, DNALI1, HYDIN, RSPH1, DNAAF1, CCP110, RSPH3, DRC4,
IFT172, DNAAF3, DYNC2H1, IFT52, OFD1, FOXJ1, IFT140, RPGRIP1L, ODAD1, DNAAF11, TTC21B, SPEF2, ODAD2, DNAAF4, DRC2, BBS4, IFT46, IFT74, RPGR, DNAH17, ZMYND10, DNAAF2, NPHP4, IFT81, DNAH2,
IFT57, KIF17, IFT27, ODAD3, DNAAF19, INVS, SMOX, DNAH7, CFAP43, DNAAF5, NPHP1, BBS1, DAW1, WDR19, KIF3B, CC2D2A, PCNT, TMEM67, AKAP4, DNAH6, TTBK2, IFT80, DNAAF6, SSTR3, SPAG17,
CCNO, CEP97, CEP83, RSPH6A, B9D1, DRC1, CFAP44, SASS6, SHH, TULP3, BBS5, AHI1, DYNLL1, BBS7, CFAP251, NME8, RAB8A, SPAG16, PRKD2, IFT43, BBS2, MCIDAS, KIF7, EFHC1, IFT25,
GLI1, DNAH10, IFT70B, ODAD4, B9D2, GATD3, TEKT2, KIF24, IFT54, MKS1, AKAP3, RPGRIP1, DYNC1I2, ODF1, SPAG1, PACRG, ARL3, PTCH1, CNTLN, CFAP69, CFAP298, CCDC63, IQCB1, IFT56, DNAH12,
IFT38, PKD1, WDR35, IFT22, DYNC2LI1, TTLL3, TCTN1, DRC7, GLI3, NEK8, CFAP221, TEKT1, CEP135, TMEM216, CEP89, DYNLT1, DRC5, CEP104, CFAP91, DNAJB13, IFT122, DYNLT2, CFAP61, DYNC2I2, RAB3IP,
TMEM231, GLI2, NPHP3, HDAC6, CBY1, CFAP70, TTC29, CCDC146, CPAP, CETN2, DNAH3, SCLT1, ODF2, CFAP300, ARL13A, TTLL9, RHOD, TCTN2, ARMC2, NEK9, GPR161, RFX2, CROCC, KIAA0586, CALM3,
BBS9, TEKT4, DYNC2I1, CFAP58, KIFAP3, RFX3, C2CD3, TTLL6, CFAP52, CALML6, CALML3, CALML4, CALML5, TTLL8, AK7, CFAP53, TTC21A, TUBD1, PKHD1, TEKT3, NEDD9, SUFU, TTLL1, PIH1D1, DYNC1H1,
NIN, CEP41, CIMAP3, DNAI4, FSIP2, BBS12, TTLL10, BBS10, SPATA7, PLK4, CFAP54, CIMAP1A, TUB, ROPN1, CFAP206, ATAT1, MNS1, QRICH2, SPAG4, CETN1, KIF2A, LCA5, SPEF1, ROPN1L, NEK1,
RP1L1, DZIP1, BBIP1, CFAP65, POC5, DYNLT2B, CABYR, CFAP20, INPP5E, RFX1, MCHR1, AURKA, DNAL1, NAT14, NEK2, GMNC, POC1B, CSPP1, RSU1, ENKUR, TOGARAM1, SUN5, TTL, DRC9, KIF9,
NME5, STK36, TUBE1, VANGL2, DNAAF10, NDE1, DRC11, ALMS1, PDE6D, ANKS6, CEP120, SDCCAG8, CEP162, LRRC56, DNAL4, CETN3, CFAP57, HYLS1, LINC02610, CEP131, CNTROB, CFAP47, RAB11A, DCDC2, NME7,
AGBL5, TTLL4, ARMC9, WDPCP, EHD1, CPLANE2, RPAP3, TCTN3, DNAI3, SEPTIN12, C1D, DNAH8, CEP170, DEUP1, FAM161A, CEP63, FBF1, SEPTIN2, TMEM237, DRC10, CFAP74, TTC8, PKD1L1, CEP19, EYS,
DRC3, AK8, CFAP45, SAXO1, TAMALIN, ADAMTSL4-AS2, PCM1, ALPK3, CDK20, ODF4, DNHD1, DNAH14, PRPH2, GAPDH, LRRC23, PIH1D2, CLXN, KIF19, TTLL7, CCDC42, IFT70A, MYH14, TMEM17, PLK1, INTU,
TMEM107, DYNLRB2, EVC2, EVC, CEP350, FBXL13, PRKACG, HTR6, CEP250, PRKACB, CEP152, CILK1, CATSPER1, TTLL11, TSSK2, DVL1, TTC12, GAPDHS, PCARE, RSPH10B, RUVBL2, DYNLL2, SEPTIN4, GAS2L2, KATNB1,
AKAP1, MYO5A, NME9, LZTFL1, STIL, MPHOSPH9, TEKT5, IHH, DVL2, MEIG1, CTNNB1, DRC8, SPAST, TUBB4B, LRRC45, TSSK6, TSSK4, CFAP100, KIF27, TULP1, WDR93, CEP43, CEP78, ROM1, DPCD,
IQUB, CEP128, ADCY10, DCTN1, KATNIP, DAND5, PMFBP1, LRGUK, CPLANE1, PDGFRA, RFX4, TBC1D32, NEK10, USH2A, CFTR, SLC26A8, SEPTIN7, DYNLT3, RAB23, KIF6, MAP4, KCTD17, KATNAL2, CYS1, CFAP161,
KIF2C, GRK1, WDR62, MAP9, POC1A, WDR90, TUBA1A, NEK4, RNF7, DYNLRB1, CFAP77, TRIP11, PRM2, CFAP92, VANGL1, NDEL1, PIBF1, HOOK1, FUZ, AKAP14, VPS25, ARL2, RIMBP3, CEP20, TSKS,
MAPRE3, CFAP157, AXDND1, PKD2L1, RABIF, CEP295, CNTRL, MYO7A, ADGRV1, TMEM138, CDK5RAP2, HSP90AA1, RUVBL1, ARF4, TSGA10, SPACA1, CNKSR2, OCRL, PITX2, LRRC46, ARMC3, DPY30, HSP90AB1, HSPA4, SPEM1,
CEP192, CCDC81, MYC, SPATA6, UNC119B, ZMYND12, ULK4, MYCBPAP, CATSPERZ, CCDC66, MOK, SAXO2, CATSPER2, DPY19L2, VDAC3, UNC119, PRICKLE2, BBOF1, MYO5C, TBC1D21, ADCY6, CCDC180, PRKD1, SSNA1, AGTPBP1,
SLCO6A1, CATSPERD, DZIP1L, CLIP1, SAXO4, SPA17, SLC9C1, KIF11, MAPRE1, TUBA1C, KATNAL1, ACR, WHRN, SPATA16, CNGB1, CELSR2, TUBB2A, ENKD1, KCNU1, TRPV4, BICD2, CCDC192, TNP1, RTTN, SPICE1,
DCX, SUN3, JHY, NUDC, ZPBP, SPATA4, EFCAB9, RAB28, ANKS3, IZUMO1, TUBA4A, SNTN, PCDH15, DYNLT5, FSCB, CPXM2, CIBAR1, TGFB1, MTOR, USH1G, KLHL10, LGALS4, FANCB, NEK3, RHOA,
MARK4, MYO5B, CDC20B, CFAP97D1, CEP76, CRX, RCVRN, CKAP5, DYNC1LI2, CCDC38, ARMC12, CEP72, RCC1L, NEURL4, PHF12, STX3, TTLL13, KIF2B, SYNGAP1, NIT1, EXOC5, TXNDC2, CFAP119, CCDC28B, PLA2G3,
MUC5B, PRICKLE4, GRK7, CDKL1, DLEC1, CATIP, HOOK2, NUDT19, TTLL12, CFAP97D2, SPAG9, TMEM218, TUBGCP3, ASPM, FIGN, TUBA8, RABL2A, PRICKLE3, TEX47, CCDC34, TPPP2, TP53, GSK3B, AGBL4, SPATC1L,
TBL1X, SPATA18, CIB3, USH1C, TNPO1, CFAP36, DNAJB1, AKT1, SYCP3, NEDD1, KIF13B, GLIS2, ARL2BP, RPE65, MORN1, SEPTIN6, PAX6, PRPF31, CDH23, MAP7, CELSR1, KATNA1, LEFTY2, PDE6A, CATSPER3,
SEPTIN9, EHD3, TUBB3, KIF1A, SPACA9, CEP112, ACRBP, NDC80, KIAA0753, CDHR1, LRRCC1, CAPZA3, HVCN1, DYNC1LI1, LUZP1, PPIL6, CATSPERB, CIBAR2, AK9, CAMSAP3, CNGA1, CDK1, GNAT2, MUC5AC, FAT4,
SPMIP10, CCDC78, ABCA4, HCLS1, TUBB4A, SCGB1A1, TSSK1B, STRA8, PDE6B, NKX2-2, ENO4, DAZ1, TUBGCP4, MORN3, CIMAP1B, HOOK3, CDC42, INS, FAM149B1, TULP2, TUBB2B, RABL2B, PXDNL, ARRB2, KIF3C,
AGFG1, NINL, CLRN1, CTTN, SSX2IP, PTCH2, MORN4, DCTN2, ADCY8, AKAP9, CBY2, ARL6, FOXA2, TUBA1B, EFHC2, RSPH14, EGF, CFAP46, ADCY5, PLCZ1, CCDC9, CATSPERE, CCDC88C, VHL, WDR49,
TXN2, SPAG5, PPP1R42, NPY2R, RCC1, CCDC61, RAB10, CCDC181, ZP3, CFAP299, CCDC14, CELSR3, EFCAB6, RHPN1, ZP2, PIWIL1, CENPE, FLNA, FAM161B, OAZ3, ZNF423, STK11, AURKB, TEX11, PPP1R7,
SOX9, RIBC2, VDAC2, NRL, TUBA3E, SEPTIN1, CBY3, RABEP1, WNT5A, RILPL1, LDHC, TPPP, EXOC4, PMCH, ELMOD1, IQCE, TUBGCP6, FGF8, BRWD1, ACTRT1, SEPTIN10, KRT5, CDC20, KIFC1, DVL3,
ASAP1, TJP1, PPP1CC, CDK5, SPMIP11, NODAL, DAZL, CYB5D1, NIT2, EML1, RDH12, NOTO, TSSK3, AK1, TOPORS, DCDC2B, E2F4, H3-3B, CAPZB, PHC3, NEK11, SOX2, SLC22A14, DYNC1I1, STK33,
TUBA3D, WDR47, H3-5, TBCC, CCDC183, SMAD9, PIK3CA, TTBK1, H3-4, INPP5B, TTLL2, PHGDH, H3-7, DHH, AURKC, H3C7, TPPP3, BICD1, H3C13, PACRGL, TPGS1, SPZ1, TUBAL3, WNT3A, EQTN,
SST, CASP3, ZIC3, CCL23, TUBG1, KIF5B, ACTL7A, BLOC1S2, EZR, SLC9B2, TEKTL1, CFAP144, NUP62, ARR3, MACF1, SIX3, PIK3CG, PIK3CB, ARRB1, LEFTY1, KATNBL1, ESPN, SPATA19, ACTL7B, FSCN2,
CATSPERT, CCDC62, KIF14, SVBP, TTC9C, CLSTN1, TUBB, M1AP, SPATC1, TBC1D31, NUP93, DCHS1, SPATA33, ZPR1, TNP2, BICDL1, PGK2, CCT8, GALNT11, CEP126, GK2, GNRH1, GUCY2D, PDE6C, ELMOD3,
ELMOD2, ANKRD6, SCAPER, PARD3, TCP1, GSN, DAAM1, FSCN1, PRCD, SIRT2, E2F5, CRISP2, RAB6A, CFAP97, AIPL1, CCT4, AXIN2, ATXN10, CCIN, BOC, SPAG8, PLEK, CATSPER4, ERICH3, SEPTIN14,
CFAP126, KLC1, EFCAB7, AXIN1, KIF21A, DSCC1, MAP1B, RIBC1, SUN1, PLEK2, CCDC24, SNAP29, TUBB8, EGFR, CCDC91, PTK7, SEMG1, TMC6, PIWIL4, DMTN, SCIN, RFX7, EPS15, MC4R, RAPGEF4,
TBCCD1, CDON, GOLGA2, CUL3, WBP11, MAPT, OLIG2, FGF10, FN1, CCDC136, TTC23, NR2E3, EXOC6, MEI1, GUK1, DEFB126, CAMSAP2, RAB5A, TERT, PTGES3, FOXI1, CCT3, NUMA1, SRC, PFN3,
ADGB, LRRC34, VPS72, RSPH10B2, SPATA31A6, CIMIP2A, USP9Y, ACTRT3, CNTN2, CCNL2, GALNTL5, CABCOCO1, CDK2, KIAA0319, TMEM190, PRPF6, NKX6-1, CREM, PROM1, SMCP, CYCS, CFAP410, HHIP, SOX30, FGF9,
NME1, CCDC138, HPRT1, TYRP1, SPINK2, MYB, XPNPEP3, CIMIP2C, PRPF8, CDKL5, PRKN, SEPTIN8, LEP, CEP57, HNF1B, INO80, PIK3R4, PAFAH1B1, TUBB6, FOXN4, DYNLT4, CENPF, CCT5, FSD1, PPP3R2,
SLC9B1, RILPL2, STK38L, SLC9C2, PIK3C3, MYH10, TUBGCP5, MAPK3, CNGA2, UBXN10, DDX25, PICK1, NME3, NME2, STPG2, PRKAR2B, NUP188, FGF4, IGF1, RAB11FIP3, TRIM32, MAP2K5-DT, GPRASP2, TSC2, CNGA3,
PARD6A, CTRL, VDAC1, GLB1, VCL, FGF17, NXPH4, POTEF, CFAP210, PPP1R2, FGF20, RAPGEF3, PFN4, SYNE2, EFCAB8, VSX2, ATG7, CCNA1, PNKD, MMP21, H1-7, NKX6-2, FZD6, PYDC1, RMND5A
